KLF6 (KLF transcription factor 6) (part 4 of 4)
Homo sapiens, TFLink, small- and large-scale evidence

Targets, continued:
SOD3, VAMP4, SDE2, ZNF343, PKD2L2, ATAD3B, NFATC1, DRAM2, NDUFS6, NCAPD3, DCAF6, PSME3IP1, FAM13A, MEGF8, C1orf198, TAOK3, PLIN3, NAT10, SCRN3, UCHL5, SYS1, MED18, SLC16A13, TMEM87B, TSC22D3,
JMJD8, GDF5, C16orf86, TIAM1, MAPKBP1, ZNF264, NANOS2, KCTD15, HEATR1, PDXP, B4GALT4, METTL17, CCS, ATP11C, FAM135A, DHX36, EEF1AKMT3, H2BC13, THSD1, GPALPP1, ASNSD1, PSAT1, CD99L2, HSD17B7, HTR3A,
COX6A1, BEST1, NIBAN1, YPEL2, NKRF, BIRC5, STX2, STOML1, RPS29, CSNK1G1, SLC33A1, MRPL12, ARL2BP, OIP5, CYTH1, PTK2, ITCH, NXPH4, CBR1, NFKB2, GNPNAT1, RBM48, SPCS2, UBTF, GDF9,
CSRNP2, FAM110A, CD163L1, POLD1, ANKRD18A, JOSD1, PSMD2, FRAT1, CUL4B, UNC5B, CCR3, FGF5, KMT2A, GPR180, ERGIC3, SCML1, TNFSF9, CTF1, STC2, PSAP, TTLL12, BCORL1, TIMMDC1, PWP1, USP27X,
DNER, AHCYL2, DHRS11, PGK1, BCAS1, ANAPC13, TBCE, ICAM2, GTF2E1, MED9, MAP7D1, ARL6IP4, POLR3G, CYB5D1, CEP68, FBXW5, RAB21, MGST2, DNAJC12, TMEM179, OSGEPL1, UBL5, CABLES2, NSD3, GIPC1,
NEMP2, LRCH3, NAP1L5, EPC2, MCCC2, UMAD1, PISD, HDGFL2, BACH1, TRIM46, UVSSA, YBX3, BUD31, RNF40, CDK5, ATP8B2, C1GALT1, MARK3, RPUSD1, LYPD1, GANC, FHIP1B, SAAL1, CLEC4A, CNIH4,
EIF3G, IGF1R, DNM1L, TTLL7, NRBP1, TPM4, GFER, HDAC5, PIGS, MACROH2A1, ADK, GNA15, SLC39A9, SFXN5, TDRD7, KIAA0319, PSMA2, HCFC1, ZNF621, ZNF280D, TMT1B, ZNF430, CAMKK2, PPP1CA, CCL2,
ZNF843, GET3, DNAJB13, ZSCAN5A, SSNA1, PRH1, IMPA2, MRPL48, ARIH2, SMARCE1, PTTG1IP, SUN3, NACAD, CDC5L, ERN1, STT3A, CEP83, BAIAP2, RNASEK-C17orf49, IFT27, SSTR5, RBM45, FBXO46, FGFR1, MTERF1,
PALS2, PLEKHG5, NIFK, TRMT44, TOP3B, SLC20A1, LYST, CCT6A, CYP4F3, RAB8A, POMT1, GINS1, SMIM26, MGST1, PRKCD, CHMP4A, ZKSCAN4, MROH8, GDE1, RSBN1, AGL, PIGQ, CENPP, SNX7, ATOX1,
AMDHD1, CARM1, LYZ, RFX5, POLDIP3, FLVCR1, CCDC42, ARL1, TEX55, MRPS31, MTR, RCN3, CCNI2, LRP1B, ENGASE, STIM2, GLMN, DUS3L, EFL1, EMC9, CEP250, USP9X, LRP2BP, ADSS1, PJVK,
CBY1, DEPDC1B, EMC8, ARHGEF28, HSD17B11, ASCC3, MATR3, MEIG1, MLLT10, DDA1, CYP4X1, LEFTY1, CWH43, ELOVL1, SLC25A33, KPNA3, PIK3C2B, SOWAHC, COQ7, ACOT8, HELZ2, KLHL18, ZBTB20, SIRT1, NHEJ1,
GXYLT1, RAB23, DUSP7, CCDC9, SERTAD3, RCL1, SPATA13, FOXO1, UBA5, TMC7, CIMIP2B, ATP5PO, RIOK3, PBRM1, PPP1R26, ETNK1, TRIM7, TMEM138, ACTR3C, ZMAT5, HYLS1, FBXL20, RILP, ALDH3B1, EHMT2,
ASB3, WRAP73, APOC4, NAA30, ZNF708, NMD3, BICRAL, LRRC27, KDM3A, APOM, SUMO2, C4orf33, ATP5MC1, ECHS1, URB1, TMCO4, RELN, NTAN1, STX11, CLDND1, UBR1, SNCA, GJC2, TRIM4, GPN3,
ZNF22, RBM4, PRMT9, SLC44A3, RAD51AP2, TOR1B, DDX60L, MSMP, UNK, MRPL49, SYDE2, ZNF318, GEMIN5, FOXC1, GKAP1, CYFIP1, POLR2D, ENPP3, DLG1, FAM185A, FTL, TIGAR, SLC35G2, GRPEL2, NIBAN2,
RNFT2, TTI1, DNAJB2, WDR31, ALDH7A1, UBAC2, NUBP2, KCNMB4, CHCHD4, PDK2, AKR1C4, POLR2B, ZNF674, DEDD2, ZNF397, SLC2A3, TNNT2, ST3GAL1, SLC23A1, PSMA4, VANGL1, ELP3, NET1, CFAP251, ZDHHC21,
TENT5C, FERMT3, ZBED5, CARHSP1, MAOA, PEPD, NUCB1, PHF7, OAS3, RC3H2, FCF1, ATG16L2, GPD2, CHUK, AHRR, DNAJC6, FUT2, HOXD8, ZNF805, ATAD3A, SPEF1, GAK, PDGFB, YBX1, XPOT,
CADM1, SLC25A18, SCAF11, SLIRP-OT1, NEK10, CNPY3, GTPBP10, NDUFB9, PGAP2, ANXA3, RCBTB2, ACSF2, TRIP12, ATPSCKMT, ABCB10, BLOC1S6, CASP2, PSMF1, COL4A6, CLDN12, JOSD2, AXL, BTBD19, MAN2B1, CPSF2,
DOLK, SATB2, RIC8A, CCDC198, VPS26B, NUDC, TOPBP1, IPMK, FGA, CFAP57, TLCD1, NEU4, SYNJ1, TMBIM4, ANKRD26, ATP5IF1, FAM218A, TMSB15A, EMC1, LYNX1, ZNF37A, AGPAT1, SMC1B, PALM, SLFN11,
CELSR3, ZBTB4, HAUS2, PEDS1-UBE2V1, SMARCC1, RAB25, TIMM9, SDCBP2, TM4SF19, YPEL3, AKIRIN2, TGIF2, DHX38, RAD18, CBX4, ISOC2, BOP1, HIF1A, MOXD1, SLC66A1LP, GMNN, RCHY1, MXD3, CNN3, TMEM167B,
AGXT, FDX2, RNF223, ANKRD31, IFIT5, RANBP10, PSORS1C1, G3BP2, SPOP, PIGL, TFF2, RPL22, AZIN1, WDR5, ISOC1, TYMP, ZC3HAV1, CES1, CENPQ, FST, PALS1, ANKHD1, CRISPLD2, LMAN2L, NENF,
SPG11, PIERCE1, RIGI, IGFLR1, LIN9, SYT7, ALKBH3, SOX5, MED21, GINS4, REST, EXOC1, NUP93, SLC6A6, CHMP3, OAZ1, TBCB, OTUD4, HINFP, GOLGA4, PPIL4, KRAS, CSTB, SLC51A, HYOU1,
IL17RA, KAT6A, CCDC171, SYNPO, SET, SOCS3, EHD4, PLXNA2, ASL, USP28, KHDRBS1, CAPS2, DDIAS, PROM2, SPNS2, HEY1, RPS6KA5, PDP1, STAM2, KRI1, ASXL2, POLR3H, PEX1, ABCC1, POLI,
TRIP4, ATP5ME, KGD4, PHTF1, TIMP1, SNX4, VSIG8, NSUN4, REXO4, CCNL2, ITPRIPL2, MARF1, BBOX1, VGLL4, MAPK6, TEDC1, KIAA0586, DYNC2LI1, TREX1, GARS1, PFDN6, FIBP, AIRIM, EME2, KIAA1671,
ERAP1, SGMS2, SMIM10L1, ZHX2, HEMK1, CALCOCO1, DSTYK, TET2, ORC5, SPTY2D1, UBAC1, CASR, TMEM231, NLRC5, CNP, CDC73, VMA12, TNC, WBP1, GNPDA1, IL17RC, DCAF12, MRRF, GCN1, SRP14,
MARCHF6, TFG, NSD2, ZDHHC3, COBLL1, HMG20B, IRX3, PPP4R1, R3HCC1L, TMCC1, ASF1B, RNF157, LRRC56, SCG3, CCPG1, GRK4, WASHC4, H1-3, RIN1, PDE11A, IER5, TTC29, NPIPB2, ZFAND5, NFE2,
COXFA4L3, UQCC2, C3orf52, TMEM147, ARL2-SNX15, OS9, MYDGF, EIF4EBP1, SRP9, ANXA1, AKAP8, DNAH14, RELL1, TUBA1A, DAPK3, PDGFC, CCND3, POLR1D, ENTPD3, CREBZF, ACVR2B, SND1, SMC1A, FBXL13, TRIM36,
ZNF408, LAD1, FRMD3, DOK4, KYAT1, PSMA6, IL6ST, ZNF746, BST1, CEP162, TBC1D25, MCUB, POMGNT1, LSM11, ZNF282, PARP12, RNF34, ZNF664, PABPC4, NFKBIB, USP3, PPIL1, VTN, HCAR1, SLC19A2,
BRD8, FAHD2A, RAB4B, CDKAL1, KDM5B, GPM6A, LHX3, ANKRD65, INPP4A, MPHOSPH8, FZD9, HNRNPAB, CMPK1, CTDSPL2, YBEY, NDUFA6, CUL1, EIF1AX, ACOT1, ARHGAP18, MMD, CDK2AP2, ADIRF, PDAP1, TGFBR1,
SAE1, RARS1, PERP, CGN, TXNDC11, PCDHA12, POLE, ZFPL1, IRAK2, HAUS3, PLEC, MIR1915HG, NEDD1, PLOD3, GABRE, MIXL1, SCNN1A, GORASP1, ZXDC, LSS, MUC13, F2R, CTU1, KTN1, MKNK2,
PSMC4, MYCBP, TGM4, POLR2K, PIK3CB, MAP3K6, NPLOC4, USP45, ING5, ZSWIM6, PCF11, ESPL1, CTBP2, APCDD1L, SHLD3, MISO1, SIRT5, VPS54, EXOC3L1, RPL35, PPP1R3G, SDF2L1, IMMP1L, YTHDF1, PHLDA3,
FGB, ZNF485, AMPD2, ZBTB8A, ZBTB43, MTCH2, ZNF780A, NUTF2, SYNM, PRRG1, ZNF695, ZNF296, OTULIN, METTL18, DGLUCY, SLC66A2, RBM38, ATM, POLR1C, ZDHHC23, DUSP5, GOPC, BRSK1, RNF121, SETD9,
PGBD4, RHOB, CCRL2, RGS20, PLEKHG6, CNGA1, IBA57, SFXN2, GNA14, PKP4, MEPCE, REL, MVB12A, USP12, TMX3, ZNF431, APBA1, SFMBT2, CHMP6, ATP6V0E1, FASTKD1, EXD1, MRPL52, ZNF821, RGS9BP,
DNAAF8, PPM1E, SCAMP1, DNAJB11, ADAMTSL5, NR4A1, ETV6, ZNF891, TIMM10B, DHRS1, PNPLA8, MTO1, STMN3, XXYLT1, PTPRS, P4HA1, PTPN11, LIN7B, BKGD, MATN3, ARHGAP4, GPR107, TADA3, PGLS, SNX6,
USE1, TRIM44, AKT3, MAMLD1, AVEN, LRRC8D, ADGRL1, MCTP2, SGF29, PHF21A, TBKBP1, CHRNA4, BLTP2, INTS7, MORC2, CSNK1A1, PEX11A, SLC31A1, ZNF180, GADD45A, SLC60A2, PLEKHA3, GINS2, DOK7, CRTC2,
AKNA, RBM3, EIF4G1, UQCRH, CNOT7, TIGD1, SSUH2, TSG101, P4HTM, NDEL1, HSBP1L1, FOXC2, COL16A1, BCL7A, NAXE, ACACA, HILPDA, SCP2, SLC12A4, ANKRD13C, CYB5R4, FIZ1, PLD3, SLC12A6, NAE1,
ATP1A3, RAB10, UBN2, USP42, DLG3, RPL13, C6orf89, RBM17, AMDHD2, HECW1, MPZL2, PCDHGA9, PPP2R1B, SLC7A6OS, SENP7, POLR2J, BCDIN3D, RPL35A, LRRC59, PSPH, CXCL2, TMEM45B, FANCM, TTLL4, BCL9,
CRYBA2, SPRED2, MTF2, GSTZ1, CNIH3, HSDL1, ANKRD13B, SMURF1, ASH1L, ETFA, RFC2, ISCU, TBX6, ZNF28, RMDN2, TLR2, S100PBP, CIB1, FBXW8, MAN2A1, GREB1, DNAH5, PLD2, ECT2L, HOXC10,
MED17, REV3L, TESMIN, UXS1, TMEM183A, CBLL1, SLC6A9, NAA50, GLRX3, DDX3X, ADAT3, RREB1, AUP1, ZNG1F, PRDX3, RMND1, CCNJL, RAB1B, C11orf91, XYLB, SMCHD1, NDUFAF4, MBD3L1, NF2, PIEZO1,
AARS1, SLC7A7, FAU, USP43, LRIG3, ZFYVE26, PSMD3, KLHL11, COQ10B, HROB, ZFYVE28, DGKD, PPP1R11, RPAIN, CEBPG, IKZF4, SNRK, SATL1, PAFAH2, PKIG, TOP2A, GPHRA, REEP4, RDX, APMAP,
METTL27, EIF2B5, ACP6, CENPX, PAPSS2, CAPZA2, SNAP23, TUBB2B, KCNC4, NUDT8, CDK7, ANO10, H2BC14, TRIM26, DAG1, ZNF543, CCN1, SLC25A35, BFSP1, TTC19, OAZ3, GNAI2, PAIP2B, NAA60, STAC,
MRPL10, SERPINB8, SH2D6, STARD9, F12, KIFC2, PAF1, SEPTIN7, PCDH1, PPP1R12C, DHX29, ZNF703, ARMC7, CYBC1, ZNF607, PRICKLE1, AK5, ENKD1, TMA7, CDH24, LGALS1, CDC37, RPP40, NUAK2, RLF,
SPAG7, PEX26, PCED1B, ZIK1, FBRS, LRRFIP2, FAM43B, CFAP61, CHRNB2, NUDT17, MAP1LC3B, ZNF697, PPM1F, JAKMIP1, HYPK, VTA1, TARS2, NAPEPLD, TGS1, ANKRD49, PEX10, ICAM1, STK10, HAT1, GTPBP4,
NFKBIE, RNF19B, NCOR2, SELENOP, ZNF284, KLHL8, MIDEAS, MLST8, STK25, VPS13D, GLI2, CHST3, ELN, RFK, COL1A1, STK11IP, TULP4, MLXIPL, ENTPD8, COMMD7, LOX, IARS1, C2orf68, FAM237A, NDUFC1,
PTK7, ATP13A2, RSAD1, H3-3A, PARP15, BLTP3B, DNAJC28, RANBP3, LSM2, DDX41, SFT2D1, ARPC5, CRTC3, GAPDH, ZNF117, PCDHGB1, SCN9A, AXIN2, GTF2H4, CD22, TMPRSS12, CKS2, ZNF554, PXK, DSP,
COPS6, TMEM175, DYRK1B, ANKRD44, SMARCA5, SAPCD2, ISL1, PIGY, DHX16, SPRY2, RANBP17, KLC2, ANXA2, CLPB, MAP3K21, ANAPC10, ZNF845, FXN, ADAMTS17, PAQR3, CHCHD2, FBXO22, MPST, ACP3, LAMTOR4,
PYCR3, LMF2, PIGF, SETD1A, SAMTOR, MAX, PNMA1, ETV5, DFFB, TKFC, SYNE1, PTDSS1, MGLL, PLA2R1, STARD5, DUSP22, SPRR2A, EFCAB10, ANP32A, TIPE1, TMPRSS2, TNIP1, SLC35A2, RPS15A, TTC9B,
ARHGAP33, ZNF160, PPOX, RUSC2, UGP2, FBXO31, EPC1, EMX1, KNTC1, SENP8, RAB17, GPR155, PLEKHN1, ENO3, PMM1, KDELR2, CD164, TECPR1, HELZ, CYTH4, ZNF8, KAT7, AARS2, OSBPL6, PLXNB2,
MANEAL, PDIA5, JMJD7, UBE2H, TBXA2R, CNNM1, TMEM167A, BECN1, MAPKAP1, HHAT, TTC16, CIMAP1B, ACY1, PPP1R15A, PMPCA, DOP1A, FANCD2, MADD, KCNS3, TNNC1, SULT6B1, HELLS, ABHD11, RIOX2, FKSG59,
FAM161A, PEX13, ROM1, NT5M, SIRAL2, LRRC31, SNRNP40, PUM2, SRSF9, LOXL4, PHYHD1, ALDH3A2, OCC1, SYNGR3, NOS2, ZNF790, ZZZ3, USP33, SPRYD4, OTUD5, PTPN4, NELFE, NACC1, MAGT1, CPLANE2,
ZNF10, LTBP1, ZNF169, PDCD2L, B4GALT1, TTC1, TRIM66, EP300, KCNC3, ARSL, ZNF787, CLTC, MMP9, FIP1L1, TAF1C, CPED1, SLC25A20, TMEM170A, BTBD8, SMAD1, TRPC1, SKIDA1, FRY, F8, RAP1GDS1,
GPR35, TRIM37, ARMH1, VGF, MRPS24, DAGLA, COXFA4, SPCS1, SNX24, NR4A3, CYTH2, ASB1, GLI1, TPD52L1, QARS1, PTGES3, MTTP, CENPC, VKORC1L1, C1QTNF2, MYL12B, FEM1C, TIMM17B, PEF1, TARDBP,
MAFK, FAM193B, BNC1, ARMCX6, EBF1, RAB24, BEND7, APEX2, MMS22L, OAF, ALAD, GDI2, COMMD8, TRIM22, AHCY, TMEM94, IFT25, EPB41L1, ZDHHC16, TASP1, PSMD11, CPNE1, ARHGEF12, NUDCD2, LRRC1,
MBD3, LIG1, BTAF1, ATP6V1H, CAPN10, SEPTIN8, SDR16C5, METTL25B, UBXN1, SKIC2, POLR1F, FMNL3, RRP12, C6orf52, CAPN1, ATP2C2, UBE4A, TMTC2, HMGN5, TMEM143, ZNF747, NMNAT1, ULBP3, DDX11, HAPLN1,
TOMM22, STX5, ACP7, CHMP1B, RNF170, CATSPERD, IDH3B, PABPC1L, NAT9, FAM217B, SLC22A15, CNOT4, CTPS1, METTL23, HGS, CHPT1, ERMARD, U2SURP, MTMR14, MOK, DYNC1H1, TMIE, KIF11, TNFRSF9, PARD6B,
GRM2, ZNF530, RARS2, NDRG2, PTPN3, RETSAT, LSM1, ESPNL, CEP126, CEMIP2, YJU2B, ZNF581, ZNF25, FOXJ2, SPOCD1, RPS17, NFU1, CREG2, SLC22A11, LYSMD1, STYX, TINF2, PPARGC1B, LBX2, GUSB,
AHCTF1, SOX2, GNB1, CDC20, RNPC3, LPP, GABBR2, SLC16A11, CXCL6, DEPDC1, CACNG4, ZNF223, TMEM121, SCRT1, COX6C, TMEM45A, BLOC1S3, CHST8, TFDP1, RNASET2, DIP2B, RASSF8, CCNL1, FBXO25, ZC3H11A,
F2RL1, TBC1D16, ARHGDIA, CYP26A1, SDCBP, ZC3H18, MUC4, TSLP, SSR2, PKP1, HINT3, SHMT2, NOC4L, ZFP28, TTC21B, TPK1, CNTNAP5, ATP6V0C, SKI, IDH3A, PARP2, AQP6, ELAC1, SMARCA1, OSGIN1,
PXMP4, PPP1R37, SLC9A1, EIF2B3, ADCY4, ACAD8, HECTD3, LYRM2, KLHL22, PKDCC, TBC1D5, CFAP54, PLTP, PRXL2B, FHL2, MGST3, ARF3, STK24, B3GNT7, ANTKMT, SOX12, RERG, ZC3H15, MAP4, RPL22L1,
MSH3, POLL, DCLRE1A, RANGAP1, HS3ST1, ALG9, BMERB1, VWA7, RIOK2, ZNF771, FAXC, EXOSC4, MATCAP1, SYBU, TIMP3, LRP12, MOCS2, CMTM8, ABCA2, SERPINI2, CA5B, SPSB1, GIPC2, TIGD6, EMC2,
TRAF1, MAPK12, RSPH3, SMAGP, KAAG1, ATXN2, TMEM220, BAZ2B, FGD4, FBXL9P, ZNF480, CZIB, MAPK8IP2, RBBP7, HLX, GIT2, MCUR1, TPCN1, DCUN1D4, FRMD5, YIPF3, FAM91A1, CHCT1, C2, SEC14L2,
FN3KRP, CPEB4, LHFPL1, GTPBP2, NRIP1, TGFB1I1, ZNF875, GEMIN8, TOR1AIP1, PRCD, FRAS1, C5AR1, CLDN4, DNPEP, SGSH, BAP18, USPL1, ABCD1, TAPBPL, EIF1AD, GRK6, PDCD10, PLSCR1, KCNIP2, RFX2,
ZNF804A, PGM1, ITGA5, LIG4, PRELID3B, DDX18, CXCR1, SP2, IZUMO4, ZFAND2A, LRRC73, FASTKD4, ATP6V0E2, SYNGR2, GSPT2, ZMYM3, GULP1, UBE2L6, LRRFIP1, KLHL32, AKR1B15, RP2, TRIP6, JARID2, EBPL,
PPM1M, MICU2, WDSUB1, PPAN, FADD, ANGPTL6, SIM2, HSPA13, ODAD4, AHI1, PPM1N, MLF2, YARS1, DOHH, BRIP1, ZNF235, CHSY3, ZNF593, GON7, CA2, DEPDC7, NLN, AP2A1, LTN1, CHD4,
PDE4C, CATSPERQ, SERTAD1, CREG1, SERPINA6, STEAP3, PHKB, PTGS2, MCM10, TRIM38, SERPINB6, SLC2A13, TMPRSS11F, ZNF596, TP53RK, FBXO45, APC2, ZNF667, RAD51, NAV2, SLC61A1, CCNG2, KLF3, SON, TCOF1,
PSMB10, C20orf96, APOOL, ARAP1, SRSF10, MFSD6, C1S, TRPV2, SHANK2, C11orf98, GBP3, TMED10, CEACAM1, LCN12, KCNH1, KCNJ5-AS1, GOLPH3L, ATAD1, RMI1, LYRM4, NEK5, MNMIP1, PIK3IP1, ARHGAP8, NPRL3,
SIAH1, FBXL14, FRK, SPMIP6, CKLF-CMTM1, BLTP3A, MMADHC, MAP2K3, FBXL2, HSPE1, BTBD7, GUK1, H4C1, CEP85L, POLB, NNT, DGKE, FAM8A1, RAB33B, SUMF2, PDK1, CD276, NCAPD2, APEX1, ZCWPW1,
AASDH, PIR, SHISA4, IGF2R, PYGO2, CHPF2, TNPO2, UBL3, DDX19A, MICAL2, CNIH1, THAP11, FN3K, PTP4A2, ABCG1, IP6K2, TTLL1, STOM, ASPHD2, MACC1, HEXD, ITM2C, LAPTM4A, CLU, PXT1,
ESAM, ALG5, MPDZ, DAW1, MARCHF9, ACSS1, NFYB, KCTD21, RPL7L1, PLPPR1, ZFP91, C19orf44, TMEM158, KCTD13, ETV1, PTPN9, FAR2, EIF3L, SAMD9, AMOTL2, NDUFB2, PSME1, PLS3, CFAP68, CDCA5,
KIF20B, ZNF592, YTHDF2, REV1, RPUSD3, PACS1, ZNF684, TBC1D31, TGFBRAP1, CASK, CIRSR, BCKDK, ZFP1, NPY5R, IFT46, RPRD1A, GOT1, DEK, FNDC11, SP140L, SH3GL1, PSMC1, UBR7, RHBDF1, TSEN15,
MORN2, KIF2C, ARHGAP11B, TPI1, GANAB, SPTBN1, NXT1, FAM3B, PLAC8, FERMT2, BIN3, PINK1, EBAG9, WDR81, EML4, HMBS, PSG5, TXNDC17, TICAM1, NFIA, MRPL28, FOXN4, SF3B2, CPLX2, TMEM218,
MASP2, FBRSL1, PGGHG, ATP6AP1, BNIP2, DYNC1LI1, MAFF, NSG2, BMS1, CBFA2T2, PLCB2, CRYGC, WDR93, LURAP1L, CNOT1, ABRAXAS2, CBFB, RGL3, AVPR1B, LARP1B, CTSC, MYH9, SEMA3F, TYW2, ENDOV,
RPL6, ZDHHC18, KCNJ11, ABCC3, POLR1G, PDCD5, UBTD1, ALDH6A1, FAS, MAGIX, PROSER1, HEATR6, RPS10-NUDT3, SCAMP2, ASB7, CWC22, NIPSNAP2, GATB, GUF1, CDK5R1, DENND4A, MRTO4, CCDC68, HNRNPA2B1, LIG3,
CPSF4L, R3HCC1, MAP4K2, DPYSL2, CD58, CARD8, RAB5A, SLC25A10, SCARA5, TDRP, FGF8, FGD3, SLC5A6, PRR15, PFKM, SLC18B1, PIGK, ZNF250, ASAH2B, OVCA2, FLOT2, FIGNL1, SEC14L1, ZNF594, MCOLN1,
TRMT1L, AVPR1A, BFAR, RPL11, SLC41A2, HK2, ZNF121, SLC26A11, CLASP1, CSNK2A2, PWP2, MAT2B, CUL4A, PRKX, PLA2G6, PPP1CC, UQCRC2, SLC30A3, WDR36, ATG4A, CMTR1, GPATCH2, HAL, PLAT, CC2D2B,
MRPL38, IFIT1, ODAD3, UBE2E3, MAP3K9, CEP290, EIF2AK4, SLC29A2, EEF1E1, DEXI, TMTC4, TMEM44, FAAH2, ARL8B, HERPUD2, ZNF549, IWS1, PROX1, DNAAF4, DIP2C, ORMDL2, KCNK6, HPS1, CTBP1, RNF144B,
NOPCHAP1, RALGAPA2, BABAM2, DIO3, YIF1A, BTRC, FAM161B, ERCC8, ZNF84, ZNF532, ZNF808, HENMT1, KRT17, GAN, NOA1, TET1, TRA2A, KIF26B, RELT, ZNF311, ROBO4, MPV17, ATXN7L3, BIVM, ZNF205,
ZNF680, BHMT2, LMO4, CNN2, FXYD3, SCUBE1, IQCB1, TARS1, YAP1, PPP1R10, XTBD1, FOXL2NB, FAM219B, CEP57, GLOD4, CARS2, RMDN3, RNF151, TCEANC2, APOBEC3D, SLC45A3, SNX8, RECQL, WSB1, PAQR8,
TEX12, WWOX, SLC35E2A, SPATA6, OAZ2, COX4I1, ATP5MF, RNF11, PCM1, NOL7, CAMK2D, SEL1L, ZNF573, CACNA2D1, ARPP21, COPA, ZNF641, ZNF81, NPL, TRAPPC2L, BRD4, INO80C, F10, TMEM150A, DEF6,
MDC1, NINJ1, USP19, PRR29, EFCAB12, HP1BP3, FBXO27, EPOR, ZNF213, H2BC21, DIXDC1, ACO1, SPATA2, SH3BGRL2, RAB5B, SNX21, GLIS3, ADA, LHPP, MOV10, UBP1, ZCCHC17, TANK, RWDD1, NEK1,
TMEM9, H2BC26, USP49, CLDN16, HSD17B12, CROCC, TEX2, RGP1, LRRC36, UBE2R2, TBL3, RFT1, ZNF566, ARLN, AURKA, BARD1, AMIGO2, HOMER2, SPAAR, SLC71A2, COL13A1, HERC5, GRIK4, EHBP1, EEF1AKMT1,
TMEM165, CACNA1C, CWC25, PDLIM5, PDE2A, SLC16A7, TRAPPC10, NHS, ING3, BICDL1, VWDE, WDR62, WDR26, AP4S1, CLCNKB, JUP, TMEM263, PIK3C2A, WNT7B, PPFIA3, UBE2O, IDE, C19orf48P, VPS72, SEC23IP,
CNST, USF2, CSF1, ITGA3, SLC6A11, PLK1, ELOVL3, UNC5CL, SLC25A53, KBTBD6, SYCP2, NUDCD3, FHL3, TRNP1, KIF18A, ECD, BLNK, PRPF38B, PLEKHM1, STT3B, C9orf40, PSMC2, ASGR1, PCDHGB2, TMEM9B,
KIF4A, GORAB, LAMC3, APH1B, INPPL1, SKIL, CRCP, CDON, CRAT, ZNF443, IER3, TLCD4-RWDD3, ZAR1L, TRDMT1, NFX1, SRSF11, ATP8B1, TRAF7, MAG, MPHOSPH6, HIBADH, YAF2, POFUT1, STAT6, RHCG,
AKR1C1, AGR2, CASC3, ITPR1, TRAPPC14, AIDA, SLC6A8, ALDH1L1, ATF7IP2, TALDO1, PRPF38A, DOCK1, B4GALT2, LUZP1, TRIM65, ID3, BAD, SH3PXD2A, MORN5, ASPH, LITAF, MTX2, UBE2T, FBXO16, CAPRIN1,
RAD9A, CCDC71, OSCP1, TGFBR2, PCBP4, FCHO2, HCN3, KANSL1, MAD2L1, LTV1, HSD17B1, MOGAT3, CFAP97D1, BICC1, ASMTL, SFI1, ATAD3C, UCHL3, GRIN2D, SPRR1B, RARA, ZNF585B, ST3GAL4, RHNO1, DPP3,
LCP1, CCAR2, TEX53, ACVR1B, NBN, HSD17B6, PRICKLE2, TSPAN13, COPS9, CA11, PPM1K, VCF1, GCNT2, TRPM4, TKT, RUVBL1, DPH5, HERC6, PALD1, TMEM268, CREBL2, WDR48, GSK3B, MAP4K5, CTIF,
AFAP1L1, VWA3B, EFNB2, HACL2, HSDL2, PTPRE, DAP3, EXOSC1, DLST, ZDBF2, SFT2D3, AMER1, MECR, EVA1C, MTFR2, SGSM3, TRADD, PLEKHG2, CBX3, FBLN7, MRPL1, CALML4, DLG4, ELOF1, CDCA2,
SFRP5, TRIM33, BAG2, NUDT3, UCN2, ALDOA, UQCRC1, KCNK3, ETS2, PARP6, JUN, NOM1, PFKFB1, SMAD4, PPIL6, LMO7, GMPR2, SELENOW, TRIM15, TRIB3, ZSWIM3, ZNF92, RASSF5, GCNT3, ZEB2,
SLC35H1, CDK12, FAM24B, AQP5, C17orf100, BMPR1B, CITED4, CFL1, SERINC2, SLC7A6, CAPN5, RBM14, COG6, IFT140, ZNF749, SPDEF, ASTN2, DLG5, GTF2F2, UPF1, FAM241B, CHIC1, TRAPPC2B, FANCL, ZNF629,
CMSS1, RNF227, EPHX4, ECM1, TFR2, CYP51A1, FABP3, TRBJ2-1, UBE4B, ZHX3, ZNF646, SLC25A11, GLG1, TRIM52, MTMR9, RORA, PAFAH1B2, PIP5KL1, TLR4, CORO6, FARP1, SLC25A46, AANAT, CDC6, ATL2,
RAB8B, YWHAZ, WDR89, MCMBP, C5orf52, ARHGEF19, ANXA10, TMEM35B, BRPF3, C17orf58, EDARADD, RAB42, RNF5, DYNC2H1, ZNF75A, PDE8A, AGR3, EPHB4, UBR3, SDHC, RAB39A, LRRC45, CRIPAK, NIF3L1, RPS6KA4,
SYT11, ACOX2, PEX6, MYSM1, PSG3, POLA1, PPT2, ATL3, C4orf36, PRKAG1, ZNFX1, NELFB, TMEM254, SEC61B, SERPINH1, GLRA2, LPCAT3, CILK1, PRR5-ARHGAP8, RUVBL2, FILIP1L, CARNMT1, CCNB2, SCPEP1, ARSA,
SOAT1, CGGBP1, ATXN7L2, BTBD1, ERGIC2, OGFRL1, RNF185, ACHE, SDHAF3, SLC22A13, SETDB2, RAB18, SKP2, TEDC2, DNAAF2, TNRC18, METTL2B, POLR3K, RPS15, BRCA1, OPN3, COMMD6, FXYD6, FZD4, PRPF6,
B4GALNT2, KMT2E, DNAAF5, FBXL6, PLEKHA8, ABHD14A, LYPD3, HMGCLL1, NIN, ZNF484, RABGAP1L, TMEM232, TXNRD3, LARS1, FANCG, CROT, PCTP, PRR15L, DOCK7, PLGRKT, KCTD14, VPS13B, HPSE, RPS6KB2, AIMP2,
SDHD, SLC26A2, DUSP12, SLC38A9, CSK, NAGPA, GYS1, SERPINE1, RAD50, SLC44A2, GPCPD1, PPP2R5D, RHBDD2, PTPMT1, BCAS2, SGPL1, MIER3, P3H2, ITIH3, ARFGEF3, COG3, GTPBP3, RWDD3, RINL, WWC1,
MARS1, DERL2, LTB4R2, EVA1B, MYO1A, NPAS1, HDLBP, EXOSC10, CABP4, KIAA1586, ZNF610, P2RX4, CAPN9, TMEM50A, HAS3, PYGL, MECOM, SLC27A2, HCCS, ATIC, FOXK1, RPS7, AADAT, CASD1, HIGD1A,
GALT, CSNK2A1, ITGB6, AAMP, C5orf22, RPN2, PFDN1, IKBIP, CX3CL1, DKK1, ACAP3, KPNA7, HLF, MAP3K8, SLC22A3, COPG1, TSPAN4, MN1, COMMD5, CDCA8, UHMK1, SEC22B, USP15, PRLR, ZMIZ1,
HMCES, PIN1, LDLRAP1, STRADA, SHMT1, TMEM61, CIMAP3, GPER1, SLC25A23, EML6, RCAN2, PKNOX1, C1orf74, HLA-DMA, MRPS11, B4GAT1, SRRM3, CIC, STAT1, CCDC71L, PRR5, YPEL1, TNFRSF6B, RBMXL1, LNP1,
CUTC, SCNM1, POU2F2, CASTOR1, TMEM60, RNF168, MVP, IVD, ZNF79, FOXD3, CKAP5, GFOD2, MTHFSD, SOCS1, SAXO4, GALNS, ZNF3, CERT1, OMA1, ATP2B4, PLA2G2E, SH2D1B, GJB2, BIRC3, CPAP,
PGBD3, GLYR1, RAB40B, PAXBP1, WDFY3, CYB5R1, CLIC1, SLC22A9, PIK3CD, RNF31, CCM2, CCDC61, DCK, TRIM6-TRIM34, FANK1, XKR8, EPHA7, CYB5A, ZNF638, SMARCD3, PGAM5, RNF225, COA6, SCAMP5, ME3,
PLIN4, RBCK1, GATD3B, HNF1A, APPBP2, FDXR, KIFC1, SCN1B, PSMG3, SAP30BP, FOXL1, MTARC2, FOSB, UBN1, TBPL1, ZFYVE16, TEX10, USF1, SH3BP5L, OVOL1, GCAT, TNS2, HACD1, SYNE4, AKAP13,
H1-1, TP53I13, P2RX7, DUSP16, NCKAP5L, CASP3, TSEN34, ATF5, DNMT3A, PYCR1, DNAJC15, ESPN, DHFR, SIDT1, OXA1L, TNFRSF18, LRRC8A, BTN2A1, HADHB, LRRC37A3, SIK2, FOXL2, ZRANB2, RTN4IP1, MICALL1,
STX16-NPEPL1, MRM1, RBKS, RBP5, WBP4, COLGALT1, CD44, CLDN23, GMEB1, TOP6BL, RND1, STUB1, TMEM79, ZNF286A, ZC2HC1C, ALMS1, POLR2H, BLOC1S1, DLX3, GPT2, PPFIBP1, COX7A2, NEMF, SDF4, TMEM54,
ECI2, SPINDOC, CRY2, FBXO38, GPRC5A, IL1B, PGBD1, ASH2L, XIAP, ATF2, RASGEF1C, SPRED3, SEC61A1, CDC42SE1, ADSL, GPAT4, IMP4, SLC13A3, ANXA9, EMP1, RPS5, PPP1R36, RBFOX2, ARHGAP27, ZG16,
UBR2, ZNF792, ZDHHC13, ANO5, DCBLD2, CD247, FAM13C, RPL36AL, CDK2AP1, NUP205, PDIA6, DSN1, EGR1, PAK4, IFT52, ITGB7, YY1AP1, PXDN, TMED4, DAB2, DYRK1A, NUP62, LIFR, HNRNPLL, DENND2B,
MOB1A, TNFRSF10B, GATM, WDR53, C2CD3, AASS, LZTS2, LAMP2, PPP1R1B, UBB, H3C1, SLC25A4, ESD, ZC3H12D, KCNAB2, PALMD, IFT70B, ZNF354C, TAF4B, NDUFAF8, SLC12A2, PRR4, DIAPH2, SLC9B1, RABL2B,
PRDM10, MAGI3, HARS1, ADCY6, LMBR1L, ERLIN1, PHF10, C8G, TSPYL1, UPF2, SLC38A1, NDUFB8, DCUN1D2, FBF1, SLC35D4, SLC35A3, ZNF142, TXNRD2, TENT2, IMPDH2, A2M, VOPP1, KRT13, SOD2, GDI1,
FBXO28, STK17A, TFAP4, TNFAIP8, LNPK, DDX1, BAX, MRPL9, PIGC, CAVIN3, TNFRSF19, SMYD3, CCDC18, EIF4E1B, ZFP36L1, NSRP1, CCL27, TMEM181, ARSI, ALG11, ARHGEF10L, DDHD2, NDUFV3, MYZAP, IL5RA,
PPP1R21, ARRB1, CDKL5, INPP5A, KITLG, SWI5, NFRKB, ETV3, VPS18, ARPIN-AP3S2, AHNAK, TEX14, CNDP2, GALE, TACC2, CALM1, ZNF248, TRIM14, FASTKD5, SLC2A11, C8orf88, EXD3, SNPH, RCOR3, MSL2,
KNL1, COX19, SERPINI1, MAN2A2, KRTAP4-1, SH3TC2, ALKAL2, KATNAL1, SEMA3C, THOC7, NLRP1, MIX23, APOA5, MBLAC2, MIMS2, TMEM74B, PDX1, TFE3, TCF19, VSIG2, DBI, OSTF1, RRAD, DPH1, PIGZ,
FBXL18, ARMCX4, SOWAHA, WFIKKN1, SNRNP25, ADNP2, SLC7A2, FUBP1, IER5L, PDGFRB, KLHL2, LRFN4, PLLP, MGAT4B, SCG2, TMEM63B, HES2, HACD2, CASTOR3P, IL4R, CDIPT, SWSAP1, DEDD, ACADSB, SGPP1,
FNIP1, FBXW11, TMC5, XPO1, NKAIN4, TUBB2A, FYRD1, CCNK, GOLIM4, KLLN, LMAN2, GPATCH3, MTHFD2L, PLPBP, NUCB2, SCAF1, HPCAL1, MAP2K5, THAP6, ZBTB7A, GGT1, KIF13B, PROCR, XAB2, GNG7,
ZFHX2, ACLY, NCBP3, PCK1, RPL37A, RAPGEF3, SLC27A3, DPY19L2, AHDC1, NEURL4, MRPL32, SYT1, ZNF148, MARVELD3, MRPL14, CFDP1, REEP5, TMEM25, GGN, RPL21, RPE, GMFG, TXNDC9, BOLA1, EOLA1,
NFE2L1, API5, NEK11, FAABTP, MR1, TTLL11, MRPL57, LIF, FOSL1, DHTKD1, MLYCD, NCMAP, SECISBP2, RPS2, COPB2, BRD1, TLCD4, ANKEF1, LBHD1, PSMD7, ROMO1, FMN1, CHN2, CEP44, HNRNPDL,
LEMD1, BZW1, ZNF587B, MOCOS, DNAJC16, ELL, VIL1, ASF1A, SART3, NXPE3, TMEM101, DNTTIP2, PKLR, HS3ST5, GTPBP8, BCS1L, TOGARAM1, VIM, ZNRF3, SERPINB9, NUP35, SMIM36, RPL13A, PTDSS2, SLC25A51,
C14orf93, SRSF1, UBA52, UEVLD, HNRNPH1, SERAC1, PDCL3, SMC6, HEMK2, SH3GLB1, PPP2R5E, CCHCR1, LY6G5C, TUFT1, PRPF4, SMC5, CDK1, ABTB2, PHF5A, ID2, LRRC14, PDZD7, PTGFR, GNA13, CETN3,
WNT2B, POLM, RGS12, RXRB, NR2F1, YOD1, EPHX3, PARD3, BTG3, GOLGA7B, PIMREG, ABCA10, CDC7, WDR11, RAMP1, CCNDBP1, MRPS18C, HMGCL, NGLY1, PLCD3, PTPRH, PLP2, TMEM14B, HIRA, BAZ1A,
NCDN, RBM18, HEBP2, ANKDD1B, MAP4K3, CXCL8, MRPL42, DECR2, DKK2, COQ8A, TBC1D9B, AFF4, HLCS, ABHD16A, C2CD4A, NMT1, SLC30A9, IQGAP3, RAD52, JPH2, RAB29, DACT3, BDH1, SUPT6H, CMIP,
WDR75, STK3, SLC38A2, FGD6, FRAT2, PPIB, EXOC6, SNX27, TRIB1, CYP24A1, FKBP14, ZCCHC4, TRMT10C, ULK1, C3orf38, AK6, EEIG2, NTPCR, APOH, CEMP1, SUOX, MIPEP, ATP2B1, TCEAL8, NEURL1B,
ZNF780B, SRRT, TSNAX, POP7, EXOC6B, RPS3, POGK, SAV1, KLC4, GLIS2, S100A3, UPK3BL1, ATG12, UCK2, ZNF829, CYLD, CFL2, CHKA, CDKL2, KHK, TMEM234, TRIM25, NELFA, NOSTRIN, CRBN,
RNF115, CHM, PINX1, SSBP2, SYCE2, ANKRD12, C2orf15, SELENOI, PHYH, GRWD1, ARHGEF17, CALHM2, CD274, STEEP1, XPR1, TLR6, TRIM35, CREBBP, GPRC5C, DAPP1, DYNLT3, PRSS36, JUND, CACNA1G, IFT88,
ANXA5, CNIH2, THUMPD2, GPR161, LUC7L3, FADS2, RERE, RSRC1, HNF4A, GDNF, FAM90A1, CD40, ZPR1, CCDC144NL, FOXK2, DNAJA1, FBXL5, PRNP, KCTD10, TMCO1, ZBTB24, ZNF221, EIF3H, USP48, HAAO,
CIMIP5, PLCXD1, CENPBD1P, CRYBG2, GTF2H3, DVL1, SORD, LHFPL7, RNF169, CCNC, BICRA, LMNTD1, ATG3, STARD8, NDUFAF2, ITGB4, RAB28, YEATS2, TEX22, UHRF2, AKAP10, RLIG1, NBEAL2, CIZ1, RBM11,
DDX25, COMMD9, C1QBP, C18orf32, NFXL1, DYRK4, JPT2, COQ9, PLA2G4D, SLC25A38, MUTYH, SLTM, LPIN3, TTBK2, ZNF570, ALKBH1, HSF2BP, INTS9
